LCLC-97TM1
Homo sapiens, Harmonizome dataset Klijn et al., Nat. Biotechnol., 2015 Cell Line Gene CNV Profiles

disease: carcinoma, large cell (Cell Line Ontology, CLO_0007283)

Set type: cell line
Association: gene-cell line associations by copy number variation of gene across cell lines
Measurement: copy number variation by microarray

High copy number (1194):
LOC100289230 CHD1 MEF2D MIR9-1 MIR9-1HG DCP1A UTP18 PCTP TRAPPC11 LINC00290 SLED1 CASP3 STOX2 FRG1 MBTD1 RHBG IRF2 ENPP6 LOC731424 WWC2 LINC01060 CLDN24 CLDN22 CDKN2AIP HSP90AA4P
CIBAR1P2 LOC339975 WWC2-AS2 LOC391722 HOOK3 RWDD4 LOC100506272 F11-AS1 MIR3945 CCDC110 HELT KLKB1 CFAP96 LOC728175 F11 UFSP2 ANKRD37 LRP2BP SNX25 SORBS2 CFAP97 SLC25A4 MGC45800 LOC389247 ING2
RNF170 MIR4469 THAP1 TLK2 HGSNAT POTEA POMK FNTA METTL2A EFCAB3 ACSL1 TLR3 MTNR1A FAM149A FLJ38576 CYP4V2 TENM3 MIR1305 TBX2 TBX4 LINC02875 KAT6A TBC1D3P2 TCIM IDO2
LINC01093 MIR4455 INTS2 HRNR MED13 SMIM19 ZNF595 KLHL26 VMP1 SPRR3 NACA2 PRB2 LOC440446 IDO1 BCAS3 BRIP1 TMEM59L HCRT GHDC KCNH4 RAB5C RNVU1-7 NBPF11 SPRR1B CNTNAP1
STAT5B GPHRA PDZK1 CD160 CCR10 PLEKHH3 TUBG2 FCGR1A PSME3 CNTD1 COA3 BECN1 TMTC3 EZH1 HSPB9 KAT2A DHX58 LOC100505824 HYDIN2 NBPF12 CEP290 WNK4 RAMP2-AS1 IFI35 AARSD1
PTGES3L RUNDC1 RPL27 LINC00671 AOC2 AOC3 AOC4P VPS25 RLIG1 RAMP2 VAT1 HSD17B1 RETREG3 TUBG1 PSMC3IP COASY MLX ADAM2 FAT1 G6PC1 RNF115 SPRR2G SPRR2C ADAM18 NAGLU
ATP6V0A1 MIR5010 MIR548AT RND2 LOC100130964 CAVIN1 STAT5A NAP1L1 BRCA1 NKIRAS2 ZNF385C LOC100507656 DNAJC7 CNP STAT3 NBR2 USP15 LOC100652897 ZSWIM2 ODAD4 EPHA6 NBR1 PHLDA1 ACLY CFAP97D1
MIR4447 DPPA4 DPPA2 KLHL11 DNAJB8 DNAJB8-AS1 LINC01205 GATA2 MORC1 MORC1-AS1 C3orf85 TMEM106A LINC00488 PUM2 CCDC200 LINC00901 SPRR2F LOC151760 KLHL10 HIGD1B MYLK-AS1 NT5C3B FAM171B EFTUD2 ZMAT4
ADAM11 NECTIN3-AS1 NECTIN3 TFG H1-10 H2BC18 SPRR2D FKBP10 LOC90246 GJC1 DBF4B ABI3BP HMCES LSAMP DUSP3 KRT17 KRT42P LOC100131373 SOST PDE4DIP KRT14 HACD2 KRT16 KRT19 H1-10-AS1
P3H4 KRT15 CCDC43 MEIOC ZXDC EIF1 SENP7 RAB7A TUSC7 IMPG2 KRT32 KRT13 ZBTB20-AS2 KRT9 LINC00974 SPRR2B SPRR2E NTF3 SPRR2A NR1I2 MIR4796 MYH15 GAST LOC100505782 MIR548AB
OR5K4 KBTBD12 MEOX1 GFAP DNAAF19 KRT35 KRT31 CCDC14 KRT37 KRT36 KRT38 PRR23E HAP1 ADGRG7 JUP CMSS1 TOMM70 GUCA1C MIR3921 NIT2 ARB2BP PCNP TRMT10C FILIP1L LINC00910
KRTAP17-1 KRTAP16-1 KIF18B H2BP1 FCGR1BP CIP2A LOC100287852 C1QL1 RUMY2 ARL4D GJD3 KRT20 CRYBG3 COL8A1 OR5K3 RARA CFAP100 OR5H2 POGLUT1 TIMMDC1 ROPN1 GSK3B TMEM39A SDC1 KRT12
KRT34 LOC100653049 KRT33A KRT33B DZIP3 KRTAP9-7 KRTAP9-6 ZPLD1 ARL6 LINC00879 HHLA2 CBLB KLF15 IFT57 MAPT ETV4 KRT10-AS1 TMEM45A NOTCH2 GABRR3 ARNT ARHGAP31 RIOX2 KRT10 TOP2A
CD80 FSTL1 SLC41A3 KRT23 CDC6 CDC50CP MIR198 KRT28 STH CFAP100-DT DCBLD2 SEC22A SLC20A2 LSAMP-AS1 KRTAP9-8 KRTAP9-9 KRTAP9-3 KRTAP9-4 BBX CRHR1 ALCAM KRTAP9-1 KRTAP9-2 KRTAP4-1 RETNLB
COL6A6 KRTAP4-2 IGSF11-AS1 TBC1D23 KRTAP4-3 KRTAP4-5 KRTAP4-4 KRTAP4-6 CD47 OR5H6 LOC644662 LINC00973 DHX8 MAPT-AS1 IGFBP4 CTSK ST3GAL6 ZBTB11 SCNN1A MIR2117 LNP1 PLEKHG6 MSL1 GPR156 SPPL2C
TNFRSF1A MRPL3 UPK1B SNORA58 IGSF11 ST3GAL6-AS1 ADAM30 KRT26 LRRC58 OR5K1 OR5K2 RNU6-26P TEAD4 PLA1A TRAT1 COX17 EMBP1 KRTAP4-11 POPDC2 KCNA6 KRTAP4-12 KRT27 B4GALT4 MAPT-IT1 KANSL1
ALDH1L1-AS1 RNY4P8 ZBTB11-AS1 RPL24 LINC00882 KRTAP1-1 KRTAP3-1 KRTAP2-1 KRTAP1-3 KRTAP1-5 KRTAP4-9 KRTAP4-8 MIR1208 GPR15 CFAP91 ALDH1L1-AS2 KRT25 REG4 KRTAP2-2 ALDH1L1 ADPRH KRT39 GALNT8 TEX55 TNS4
OR5AC2 PPIAL4A NBPF8 LOC730257 LINC00623 DUBR KRTAP4-7 KRTAP2-4 FOXM1 REDIC1 PDIA5 ITFG2 FKBP4 NRIP2 SRGAP2B RUMY4 PPIAL4G RHNO1 CASC3 ROPN1B PDCL3P4 PRIMPOL PIK3R4 FBXO40 CCDC54
WIPF2 COL6A5 GOSR2 CLDND1 OR5H1 NSF KRTAP3-2 KRTAP3-3 SRPRB LEMD3 CCR7 OR5H14 SPICE1 PPP2R3A KRT40 KRTAP2-3 POLQ PROS1 SIDT1 NBPF7P HCLS1 RAPGEFL1 PHC1 CFAP44 MIR5704
CEP97 LOC283440 BOC TULP3 LOC100507424 HSD3BP4 VWF CFAP44-AS1 CD86 LTBR CPOX OR5H15 RIMKLB ATP2C1 BTLA SLC35A5 ATG3 KRT24 USF3 CD96 ZDHHC23 NXPE3 TMCC1-DT CCDC191 DDX47
TF CCDC80 RAD51AP1 FERRY3 UMPS ASTE1 NSUN3 M6PR CASR CD200R1 MIR4446 LINC00636 ARL13B ZBED2 HSD3B1 STX19 ARGFX MFAP5 LINC00635 GTF2E1 GOLGB1 PARP15 AICDA RABL3 KCNA1
MIR544B NDUFB4 ILDR1 STXBP5L NFKBIZ DHFR2 MSL2 ETV6 NAA50 KLRG1 HGD GRAMD1C GTPBP8 PARP14 DNAJC13 ZNF697 CSTA MED1 LINC01210 SOX14 FOXJ2 MIR5682 OR4P4 OR4C11 SMARCE1
ABCD2 PLCXD2 LINC00622 GUCY2C TMCC1 GRIN2B CTSS IQCB1 EAF2 LOC100294341 C3AR1 MIR5089 PHGDH HMGCS2 KPNB1 QTRT2 WNT9B LINC00612 NDUFA9 CDC27 MIX23 POU5F1P3 GAP43 FAM162A CLEC4A
DRD3 TRIM42 HSPBAP1 ACKR4 ACAD11 ATP6V1A ZNF80 LOC100506314 HEBP1 PARP9 TAS2R43 HTR7P1 DZIP1L SLC15A2 RMP64 CDV3 A4GNT CD200R1L A2M-AS1 WDR5B KPNA1 DTX3L A2M RPL13AP20 FAM234B
NECAP1 MUC13 WNT3 PSMD3 NPHP3-ACAD11 BORCS5 UBA5 LOC100505620 SLC49A4 NPHP3 TOPBP1 MRPL45P2 H2AJ H4C16 PLBD1 LRRC37A2 ARL17A ZIC4 LOC100129297 KRT222 SLC38A4 EFCAB13 CACNA1C-AS1 GOLPH3L TAS2R46
BCL2L14 FAM86JP PHLDB2 NPEPPS PFN1P2 TAS2R30 ZIC1 ORMDL3 ALG1L1P TAS2R45 AKAP3 HORMAD1 LRRC3C CD200 SLC9C1 GCSAM PARP11 MIR567 RPRML GSDMA C3orf52 COL6A4P2 TMEM108 LOC100129550 MYL4
CDK12 GSDMB LOH12CR2 TAS2R31 LOC440982 FAM86HP TIGIT ACSF2 BFSP2 LRP6 LOC152225 PCCB MRAS GSG1 ITGB3 TBKBP1 MIR614 CBX1 LOC100506248 GPRC5A CREBL2 SMCO3 WBP11 MANSC1 ZBTB20-AS1
NME9 CHAD LOC100129361 TMEM52B SLC2A14 PRH1-PRR4 ZBTB20 TMPRSS7 DIPK2A PEX5 LRRC59 EME1 OLR1 LOC100507210 CLDN18 TAS2R19 NPHP3-AS1 ACSM4 CD163L1 ARMC8 OSBPL11 RSAD1 DUSP16 GABARAPL1 GPRC5D
SNX11 SNX4 PIK3CB GPR19 KLRB1 C12orf60 NME2 DBR1 TAS2R68P PZP APOLD1 HEG1 CLEC7A SLC25A36 ATF7IP TAS2R42 LOC642846 KY NMNAT3 MIR613 ZNF148 TBX21 NFE2L1 MRPL27 MIR1203
SLC12A8 STAG1 MYCBPAP CDKN1B MIR152 COPZ2 OSBPL7 LOC256374 FAIM ABHD10 MIR568 EMP1 PRB3 LINC01559 PZP2P MIR1244-3 LINC00987 CLEC4D LOC653513 CLEC1A NEUROD2 LOC374443 RYK EPHB1 CEP70
CLEC6A MRPL10 EPN3 PPP1R1B NANOG NANOGNB PRB1 LINC01252 MIR5092 SPOP CLEC4E CD163 MIR548I1 LRRC46 SLC35B1 ZBTB38 DERA TAGLN3 ZNF705A CLEC2D ACP3 SKAP1 FAM66C SP6 SCRN2
ZPBP2 CEP63 PISRT1 POR KLRF2 PGAP3 TCAP PNMT IKZF3 XYLT2 PDE6H FAM90A1 ERBB2 FAM86FP STARD3 ART4 KAT7 LOC100507461 CD69 CLEC4C CLEC2B ANAPC13 GDF3 TAC4 FLJ45513
TMEM100 MIR4788 STRAP MGLL CLEC2A EPS8 LOC100506159 NXPH3 FAM117A DPPA3 CLECL1 ANO2 IL20RB PRB4 SFRP1 SP2 LOC100506325 MGP ERP27 MAGOHB TMEM120A LINC00937 CDK5RAP3 ARHGDIB KLRF1
STYXL1 MDH2 SNORA14A ZC3H11D MIR4651 SLC35G2 MIR548AO GRB7 MIR4728 MIEN1 NME1-NME2 AGTR1 NCK1 YBX3 CLEC9A PNPO STYK1 PTPRO HOXB4 MIR10A HOXB5 PRR4 TAS2R20 APOBEC1 GTF2I
CASTOR2 GTF2IP1 NCF1C GTF2IRD2B PMS2P2 STAG3L1 MIR486-1 TAS2R10 RERG RHBDD2 RCC1L KLRD1 TAS2R13 PRH2 TAS2R50 POM121C TAS2R14 HOXB3 IGF2BP1 KLRA1P SNTG1 TAS2R8 TAS2R9 PMS2P5 STAG3L2
TAS2R7 TRIM73 LOC541473 NSUN5P1 PRR15L GTF2IRD2 PRH1 CLEC12B NCF1 CLEC12A CLEC1B COL1A1 FBXL14 MIR3649 SPAG9 GPAT4 SKP1P2 SGCA RERGL KLRC4-KLRK1 KLRK1 WFIKKN2 KLRC3 KLRC4 LOC100507651
KLRC2 SRRM3 H1-9P GIP PPP1R9B HOXB-AS3 SPDYE5 IKBKB HOXB6 DHX40 PMS2P3 PXDNL ALG10 SLC2A3 POLB SKA2 SPATA20 SNF8 ANKRD40 DKK4 HOXB1 NME1 CHRNA6 CLTC-IT1 NKX6-3
MGST1 CCDC77 UBE2Z CACNA1G-AS1 CHRNB3 HSPB1 KLRC1 TMEM92 SLC15A5 LINC01289 HOXB2 RASA2 ST18 MIR454 MIR301A HOXB9 HOXB7 HOXB8 LOC100507464 SAMD14 LMO3 CLTC OR4S2 WNT5B SDR16C6P
LOC284080 LOC100130219 LUC7L3 ANKRD40CL RAD52 CHCHD7 PDK2 TOB1 TOB1-AS1 GPR87 CLDN3 DHX36 ATP5MC1 TFDP2 PHOSPHO1 GNGT2 DLX3 ABI3 ABHD11 PLSCR4 ITGA3 PTRH2 ABCC3 ZNF652 PRR11
CPNE4 MIR196A1 SDR16C5 YWHAG ANK1 PLOD2 P2RY13 GINS4 HIP1 FLJ40194 LOC100288866 XKR4 WNK1 ARHGEF26 GK5 MSRB3 DLX4 VDAC3 SMG8 LOC100049716 MIR124-2HG KDM5A ATP1B3 LOC646730 MED12L
BPNT2 PCOLCE2 P2RY12 GRK7 CALCOCO2 LINC00588 P2RY14 MIR124-2 PLSCR1 YEATS2 GDPD1 PLS1 NSFP1 ARL17B LRRC37A PHB1 GOLGA7 B4GALNT2 TRPC1 EIF2B5 APPBP2 RNF7 CYP7B1 P2RY1 KLHL6
PLEC SCARNA20 LOC286177 YPEL2 MIR3974 MIR21 GYG1 CHCT1 LOC100506882 MIR661 PENK SSC4D LOC100289361 XRN1 ZP3 GPR171 CPB1 PPM1D ERC1 PLAG1 PLAT LOC401463 BHLHE22 HLTF CACNA1G
CHD7 ATR PIK3C2G KLHL24 HOXB13 PLSCR2 TTLL6 USP32 PAQR9 U2SURP WFDC21P CLVS1 PRAC2 CCL24 AP3M2 HEATR6 MIR4737 CHST2 SIAH2 MIR4729 LOC440981 MIR3185 CHPF2 PRAC1 LOC100507389
MAP6D1 NMD3 LOC653653 FDPSP2 DTX2 SYT10 SPATC1 OPLAH GPR149 ARHGEF26-AS1 MASP1 MIR671 SMARCD3 CCL26 WDR86 PPP1R35 NGFR SPACDR SBF1P1 NYAP1 TSC22D4 GRINA UBE3C CSPP1 SMPD5
CA4 GPAA1 CPA3 GP5 PCMTD1 BCHE EXOSC4 CYC1 COPS5 PARL GFM1 MEPCE TMEM44 OPRK1 GBA1 ARFGEF1 RARRES1 LOC100508227 MIR3907 KCNAB1 LXN RPS20 CRYGN PARP10 ENTREP3
SCAMP3 SCHIP1 PLSCR5 SNORD54 TMEM44-AS1 ERICH6 CLK2 LDHB HTR5A-AS1 PPP1R42 TUBD1 RAB2A HLTF-AS1 KALRN SDHAP2 SNHG6 SNORD87 HTR5A TCF24 LRRC24 B3GALNT1 PMS2P1 PILRB RTP1 PILRA
RUSC1 TBC1D3P1-DHX40P1 C8orf82 SHARPIN MAF1 SELENOT MOS EIF2A LRRC14 WDR86-AS1 SMC4 SLCO1B3 PDE7A MIR15B MIR16-2 SEC22B LINC00968 TRIM59 PLCZ1 MIR4448 MTFR1 HCN3 PKLR PDE3A SLCO1C1
IQCJ-SCHIP1 SPDYE3 ZCWPW1 IFT80 LINC00251 CASTOR3P ARHGAP39 SPTSSB KRABD3 KCNAB1-AS2 LOC100506458 FDPS RUSC1-AS1 ACAP2 RECQL4 HTR3E GPT CAPZA3 PPP1R16A

Low copy number (413):
MKKS, SLX4IP, JAG1, CLXN, PRKDC, MCM4, UBE2V2, CEBPD, SNAI2, PPDPFL, CMPK2, AMY1A, AMY2A, LOC339166, AMY1C, AMY1B, CCM2L, XKR7, POFUT1, TSPYL3, MYLK2, PLAGL2, FOXS1, TPX2, PDRG1,
TM9SF4, MIR1825, NOL4L, TTLL9, DUSP15, ID1, BCL2L1, MIR3193, COX4I2, HM13, LINC00028, MCTS2, HM13-AS1, REM1, DEFB124, EPSTI1, DEFB123, DEFB122, DEFB121, HCK, MLLT10P1, FAM216B, KIF3B, DEFB119, PMEPA1,
MIR3118-2, MYT1, PELATON, LINC01270, EPB41L1, LOC149950, ASXL1, MIR3118-1, ANKRD20A12P, DEFB118, FRG1BP, C20orf173, PCK1, FLJ45832, CEP250, TSHZ2, ATP9A, LOC100134091, AAR2, MIR3194, MIR4532, SPO11, RAE1, MTRNR2L3, NORAD,
ZNF217, MIR4325, LOC100291105, PEDS1, NPBWR2, CNBD2, FER1L4, DEFB116, BMP7, DLGAP4, BCAS4, ERGIC3, APCDD1L-DT, DEFB115, LINC00489, MIR4756, NFATC2, GDF5, GDF5-AS1, MIR1289-1, CIMIP1, LOC79160, SPAG4, CTCFL, RBM38,
KCNG1, MIR296, MIR298, GNAS-AS1, SACK1C, EIF6, MMP24, ANKRD60, CPNE1, BPIFB6, BPIFB3, BPIFB2, UQCC1, CHMP4B, BPIFB4, KCNB1, SUMO1P1, GCNT7, RTF2, CASS4, CSTF1, OPRL1, FAM209B, FAM209A, LOC100130156,
BCAS1, SIGLEC14, MIR3118-3, MIR499A, MIR499B, GSS, MYH7B, ACSS2, C20orf203, TAF4, COMMD7, TFAP2C, VSTM2L, TTI1, PEDS1-UBE2V1, STMN3, AURKA, PSMA7, LSM14B, CEBPB, CYP24A1, RPRD1B, PFDN4, LOC100128310, DNMT3B,
LOC100505771, NTSR1, SNORD12C, SNORD12B, SNORD12, ZFAS1, SS18L1, MIR1257, RTEL1, SALL4, LKAAEAR1, PCMTD2, RTEL1-TNFRSF6B, SUN5, GGT7, UBE2V1, SLA2, RAB5IF, TGIF2-RAB5IF, MIMS2, CTNNBL1, PREX1, RALY, MC3R, ZNF341,
GMEB2, SEPTIN14P20, MOCS3, LOC100506175, BPIFA2, PPP4R1L, ZNFX1, EFCAB8, SULF2, DDX27, MIR1302-5, PHF20, CDH4, ADNP, BPIFA3, BPIFA4P, BPIFA1, MYL9, TGIF2, RIPOR3, GNAS, RBM12, RBM39, ZBP1, DOK5,
LOC100287792, ZMYND8, NFS1, SRC, APCDD1L, GATA5, TGM2, SLC32A1, ARHGAP40, MIR4755, MIR3616, SPATA2, MTG2, LINC00659, RNF114, BPIFB1, ROMO1, SNAI1, NDRG3, HRH3, LOC100131174, FLJ44790, TRERNA1, MAPRE1, ZFP64,
MRGBP, LOC100652930, KCNQ2, NPEPL1, SCAND1, MIR645, BPI, DPM1, EYA2, MIR1-1HG, LOC100131496, KIAA1755, TPD52L2, PXMP4, DNAJC5, MIR941-3, MIR941-2, MIR941-1, MIR941-4, RGS19, MANBAL, SAMD10, TCEA2, TRPC4AP, MIR1-1,
MIR133A2, PRPF6, CRMA, OSBPL2, STX16-NPEPL1, ABHD16B, C20orf181, ZBTB46, MIR647, MIR1914, UCKL1, ZNF512B, UCKL1-AS1, C20orf204, SOX18, OGFR, RAB22A, RIMS4, ADRM1, AHCY, ASIP, COL9A3, VAPB, SNORA71C, SNORA71B,
SNORA71A, SNORA71D, CDH22, TCFL5, DPH3P1, LBP, STX16, LOC100506384, PTPN1, ADIG, DIDO1, CBLN4, SNHG17, KCNK15, MAP1LC3A, DYNLRB1, E2F1, ACTL10, MMP9, LOC100128028, SLC9A8, PHACTR3, SPATA32, MAP3K14-AS1, MAP3K14,
EIF2S2, RPS21, CABLES2, GID8, MIR124-3, SLC12A5, LINC00494, EDEM2, RBBP8NL, NELFCD, PTGIS, PROCR, PPP1R16B, SNORA71E, SNORA60, SNHG11, FMNL1, LAMA5, CDK5RAP1, SLC2A4RG, ZGPAT, SLC17A9, ARFRP1, TNFRSF6B, PIGU,
ACTR5, LIME1, HMGB3P1, TOX2, CCN5, NCOA6, TP53INP2, MIR4758, YTHDF1, SLC35H1, EEF1A2, BHLHE23, ELMO2, ACBD4, GHRH, SLC2A10, TUBB1, LINC00029, LINC01056, CTSZ, VSTM1, LOC339568, SACK1D, ZNF831, ITCH,
MIR644A, TP53RK, NECAB3, MIR646, FNDC11, SRMS, PTK6, MIR4533, LOC63930, NKAIN4, MIR4326, FLJ16779, ARFGAP1, DHX35, PPDPF, HEXIM1, HEXIM2, MIR548AG2, SLMO2-ATP5E, ATP5F1E, PRELID3B, BIRC7, MIR3196, HAR1A, EDN3,
AOAH-IT1, PLCD3, CHRNA4, COL20A1, RBPJL, MATN4, STAU1, DSN1, SDC4, CD40, NCOA5, PARD6B, RPN2, HAR1B, MIR646HG, MTCL2, NMT1, JPH2, HELZ2, B4GALT5, LINC01260, ARFGEF2, MAFB, LOC100506470, OSER1,
SYS1, RALGAPB, SNTA1, SYS1-DBNDD2, OSER1-DT, GDAP1L1, ZNF335, ARHGAP27, HNF4A, PCIF1, ADA, CDH26, LOC729296
